Organism: Xenopus tropicalis
Source: Alliance of Genome Resources disease annotations
Evidence codes: IEA electronic annotation

Associated genes (4):
- hoga1 (4-hydroxy-2-oxoglutarate aldolase 1): implicated via orthology, IEA based on Hoga1 (Mmu)
- agxt (alanine--glyoxylate and serine-- pyruvate aminotransferase): implicated via orthology, IEA based on AGX1 (Sce)
- grhpr.2 (glyoxylate reductase/hydroxypyruvate reductase, gene 2): implicated via orthology, IEA based on GRHPR (Hsa)
- grhpr (glyoxylate reductase/hydroxypyruvate reductase, gene 1): implicated via orthology, IEA based on GRHPR (Hsa)

Disease: primary hyperoxaluria
A carbohydrate metabolic disorder characterized by impaired glyoxylate metabolism resulting in accumulation of oxalate throughout the body typically manifesting as kidney and bladder stones.
Identifier: DOID:2977
Synonyms: primary hyperoxalurias; primary oxalosis; primary oxaluria; primary oxalurias
Parent terms: is a carbohydrate metabolic disorder; is a Hyperoxaluria
Child terms with annotated genes: primary hyperoxaluria type 1 (1); primary hyperoxaluria type 2 (2); primary hyperoxaluria type 3 (1)
